Organism: Homo sapiens
Source: Probes & Drugs

Targets (4):
- AURKA (aurora kinase A): biochemical pActivity 5.1
- AURKB (aurora kinase B): biochemical pActivity 5.8
- PDPK1 (3-phosphoinositide dependent protein kinase 1): inhibitor; biochemical pActivity 8.5; cellular pActivity 7.15
- ROCK1 (Rho associated coiled-coil containing protein kinase 1): biochemical pActivity 5.5

Compound: GSK2376236
